Organism: Nakaseomyces glabratus CBS 138
Source: Gene Ontology annotations
Aspect: molecular function
Evidence codes: ISM sequence model

Genes annotated directly (12):
- tG(GCC)1 (tRNA-Gly): enables, ISM PMID:9023104
- tG(GCC)10 (tRNA-Gly): enables, ISM PMID:9023104
- tG(GCC)11 (tRNA-Gly): enables, ISM PMID:9023104
- tG(GCC)12 (tRNA-Gly): enables, ISM PMID:9023104
- tG(GCC)2 (tRNA-Gly): enables, ISM PMID:9023104
- tG(GCC)3 (tRNA-Gly): enables, ISM PMID:9023104
- tG(GCC)4 (tRNA-Gly): enables, ISM PMID:9023104
- tG(GCC)5 (tRNA-Gly): enables, ISM PMID:9023104
- tG(GCC)6 (tRNA-Gly): enables, ISM PMID:9023104
- tG(GCC)7 (tRNA-Gly): enables, ISM PMID:9023104
- tG(GCC)8 (tRNA-Gly): enables, ISM PMID:9023104
- tG(GCC)9 (tRNA-Gly): enables, ISM PMID:9023104

GO term: GGC codon-amino acid adaptor activity
A triplet codon-amino acid adaptor activity that recognizes a GGC codon.
Identifier: GO:0033462
Parent terms: is a triplet codon-amino acid adaptor activity
